RNF150
Homo sapiens, miEAA, miRTarBase mature

microRNAs (24):
hsa-miR-1260a, hsa-miR-1260b, hsa-miR-1305, hsa-miR-148b-3p, hsa-miR-188-3p, hsa-miR-2682-3p, hsa-miR-3149, hsa-miR-3156-3p, hsa-miR-330-3p, hsa-miR-335-3p, hsa-miR-4446-5p, hsa-miR-4691-5p, hsa-miR-5003-3p, hsa-miR-548au-3p, hsa-miR-548v, hsa-miR-627-3p, hsa-miR-6747-3p, hsa-miR-6749-3p, hsa-miR-6752-3p, hsa-miR-6781-3p, hsa-miR-6792-3p, hsa-miR-6844, hsa-miR-7113-3p, hsa-miR-935
